Aeshna cyanea: curated Gene Ontology annotations
Source: UniProt-GOA
Evidence codes: EXP inferred from experiment

extracellular region (cellular component, GO:0005576)
- P80154 (Defensin): located in, EXP PMID:1425705
